Phenotype: Dysplasia of the femoral head
Species: Homo sapiens
Database: Human Phenotype Ontology gene annotations
Description: The presence of developmental dysplasia of the femoral head.
Identifier: HP:0010575
Synonyms: Dysplastic femoral head
Parent terms: is a Abnormal femoral head morphology

Genes with this phenotype in their diseases (6):
- B3GALT6 (beta-1,3-galactosyltransferase 6): B3GALT6-related spondylodysplastic Ehlers-Danlos syndrome (ORPHA:536467, very frequent); Ehlers-Danlos syndrome, spondylodysplastic type, 2 (OMIM:615349, 11/14); spondyloepimetaphyseal dysplasia with joint laxity, type 1, with or without fractures (OMIM:271640, 1/7)
- COL2A1 (collagen type II alpha 1 chain): Spondyloepiphyseal dysplasia congenita (ORPHA:94068, very frequent)
- HSPA9 (heat shock protein family A (Hsp70) member 9): even-plus syndrome (OMIM:616854)
- IHH (Indian hedgehog signaling molecule): acrocapitofemoral dysplasia (OMIM:607778)
- MTX2 (metaxin 2): mandibuloacral dysplasia progeroid syndrome (OMIM:619127, 2/7)
- TRAPPC2 (trafficking protein particle complex subunit 2): Spondyloepiphyseal dysplasia tarda (ORPHA:93284, occasional)
